Organism: Arabidopsis thaliana
Source: Gene Ontology annotations
Aspect: molecular function
Evidence codes: IEA electronic annotation; IMP mutant phenotype

Genes annotated directly (2):
- HDA2: enables, IEA
- AT5G14530 (Transducin/WD40 repeat-like superfamily protein): enables, IMP PMID:27968983

Further genes annotated to more specific terms (127):
FLD, AT3G45880, HDA18, AT5G47150, CLF, SDG16, SUVH6, AT3G55650, AT3G24870, ATX1, AT5G18190, REF6, AT5G06550, PRMT7, MBD9, AT3G55810, MEA, PRMT11, SDG2, HAC1, HD2B, AT5G47160, ASHR2, JMJD5, LDL2,
SDG25, Haspin, HAF01, MCC1, UBC1, PRMT6, SDG4, AT4G00990, SUVR2, HAG2, SUVR4, PRMT10, HUB1, PRMT4A, AT1G77540, hda10, NSI, HAC4, JMJ18, HUB2, LDL3, PRMT1A, ATXR2, SDG21, ATXR6,
SWN, AT5G16800, AUR1, HAF2, WDR5a, AUR2, SUVH4, HDA14, FIB1, AT3G49400, hda17, AT1G18335, GAS41, HAC2, AT5G58575, SRT2, SUVR1, HDA08, UBP5, PRMT3, MEE27, AT3G52100, SDG14, PRMT4B, SUVH2,
AT5G63080, HAC12, ASHH3, SUVR5, AT1G63490, HAG1, IBM1, SUVH9, HDA6, JMJ14, EFS, AT1G09060, OTLD1, UBC2, SUVH5, AT5G08450, B160, AT1G62310, HAC5, SRT1, ASHH4, HAM2, AT3G13670, HD1, SDG38,
LDL1, ATX2, HDA05, HDA3, SUVH3, AT1G11950, HDA15, ROS4, SUVH7, ELF6, AT3G27100, ASHH1, SDG37, PKDM7D, HDA7, SDG29, HAM1, AT5G46910, AUR3, SDG20, GTE6, ATXR5, HDA9, FIB2, NIP5;1,
AT5G52490, AT2G38950

GO term: histone modifying activity
A catalytic activity that acts on a histone protein. Reversible histone modifications contribute to regulation of gene expression.
Identifier: GO:0140993
Parent terms: is a catalytic activity, acting on a protein
Child terms with annotated genes: histone acetyltransferase activity (27); histone deacetylase activity (17); histone demethylase activity (21); histone kinase activity (9); histone methyltransferase activity (53); histone ubiquitin ligase activity (2); histone deubiquitinase activity (8)
